Zic1 (zinc finger protein of the cerebellum 1)
Mus musculus, TransmiR v3, ChIP-seq

Level 1: binding at a predicted promoter (101):
- mmu-let-7f-2
- mmu-mir-101c
- mmu-mir-107
- mmu-mir-1190
- mmu-mir-1191b
- mmu-mir-1192
- mmu-mir-12180
- mmu-mir-12185
- mmu-mir-12191
- mmu-mir-12192
- mmu-mir-12193
- mmu-mir-12194
- mmu-mir-12197
- mmu-mir-12201
- mmu-mir-12202
- mmu-mir-12205
- mmu-mir-12206
- mmu-mir-124-2
- mmu-mir-126a
- mmu-mir-1271
- mmu-mir-128-2
- mmu-mir-132
- mmu-mir-139
- mmu-mir-146b
- mmu-mir-185
- mmu-mir-187
- mmu-mir-1893
- mmu-mir-1901
- mmu-mir-1905
- mmu-mir-1941
- mmu-mir-1945
- mmu-mir-1946b
- mmu-mir-1956
- mmu-mir-1964
- mmu-mir-1970b
- mmu-mir-1970c
- mmu-mir-204
- mmu-mir-212
- mmu-mir-216b
- mmu-mir-219a-1
- mmu-mir-28c
- mmu-mir-3083
- mmu-mir-3086
- mmu-mir-3089
- mmu-mir-3113
- mmu-mir-328
- mmu-mir-335
- mmu-mir-339
- mmu-mir-342
- mmu-mir-350
- mmu-mir-484
- mmu-mir-486a
- mmu-mir-497b
- mmu-mir-505
- mmu-mir-5104b
- mmu-mir-5112
- mmu-mir-5126
- mmu-mir-5136
- mmu-mir-5615-1
- mmu-mir-5620
- mmu-mir-5627
- mmu-mir-6236
- mmu-mir-6347
- mmu-mir-6352
- mmu-mir-6369
- mmu-mir-6374
- mmu-mir-688
- mmu-mir-6899
- mmu-mir-690
- mmu-mir-6910
- mmu-mir-6941
- mmu-mir-6956
- mmu-mir-7000
- mmu-mir-701
- mmu-mir-7012
- mmu-mir-7044
- mmu-mir-7055
- mmu-mir-707
- mmu-mir-7085
- mmu-mir-7088
- mmu-mir-7089
- mmu-mir-7235
- mmu-mir-7240
- mmu-mir-760
- mmu-mir-762
- mmu-mir-7658
- mmu-mir-7664
- mmu-mir-7673
- mmu-mir-8091
- mmu-mir-8100
- mmu-mir-8105
- mmu-mir-8109
- mmu-mir-8119
- mmu-mir-8120
- mmu-mir-873a
- mmu-mir-876
- mmu-mir-9-2
- mmu-mir-9-3
- mmu-mir-9768
- mmu-mir-98
- mmu-mir-9b-3

Level 2: binding at a promoter supported by high-throughput data (332):
mmu-let-7a-1 mmu-let-7b mmu-let-7c-2 mmu-let-7d mmu-let-7e mmu-let-7f-1 mmu-let-7g mmu-let-7i mmu-mir-101a mmu-mir-101b mmu-mir-103-1 mmu-mir-103-2 mmu-mir-106b mmu-mir-1191a mmu-mir-124-3 mmu-mir-1249 mmu-mir-125a mmu-mir-128-1 mmu-mir-129-1 mmu-mir-1291 mmu-mir-1306 mmu-mir-140 mmu-mir-149 mmu-mir-151 mmu-mir-153
mmu-mir-15a mmu-mir-15b mmu-mir-16-1 mmu-mir-16-2 mmu-mir-17 mmu-mir-1839 mmu-mir-1843a mmu-mir-1843b mmu-mir-186 mmu-mir-1892 mmu-mir-1898 mmu-mir-18a mmu-mir-1902 mmu-mir-191 mmu-mir-1927 mmu-mir-1929 mmu-mir-1930 mmu-mir-1931 mmu-mir-1933 mmu-mir-1936 mmu-mir-1938 mmu-mir-1943 mmu-mir-1947 mmu-mir-1948 mmu-mir-1951
mmu-mir-1955 mmu-mir-1957a mmu-mir-1958 mmu-mir-1962 mmu-mir-1967 mmu-mir-19a mmu-mir-19b-1 mmu-mir-1b mmu-mir-207 mmu-mir-20a mmu-mir-210 mmu-mir-218-2 mmu-mir-219c mmu-mir-23b mmu-mir-24-1 mmu-mir-25 mmu-mir-26a-2 mmu-mir-26b mmu-mir-27b mmu-mir-2861 mmu-mir-28a mmu-mir-29b-2 mmu-mir-29c mmu-mir-3058 mmu-mir-3061
mmu-mir-3062 mmu-mir-3064 mmu-mir-3068 mmu-mir-3076 mmu-mir-3077 mmu-mir-3084-1 mmu-mir-3084-2 mmu-mir-3087 mmu-mir-3092 mmu-mir-3094 mmu-mir-3098 mmu-mir-30a mmu-mir-30c-1 mmu-mir-30c-2 mmu-mir-30d mmu-mir-30e mmu-mir-3101 mmu-mir-3106 mmu-mir-3112 mmu-mir-32 mmu-mir-320 mmu-mir-326 mmu-mir-33 mmu-mir-331 mmu-mir-338
mmu-mir-340 mmu-mir-344-1 mmu-mir-344-2 mmu-mir-344b mmu-mir-344c mmu-mir-344d-1 mmu-mir-344d-2 mmu-mir-344d-3 mmu-mir-344e mmu-mir-344g mmu-mir-344h-1 mmu-mir-344h-2 mmu-mir-3473e mmu-mir-3473f mmu-mir-3473g mmu-mir-3535 mmu-mir-3569 mmu-mir-3572 mmu-mir-3618 mmu-mir-378a mmu-mir-3960 mmu-mir-3971 mmu-mir-423 mmu-mir-425 mmu-mir-455
mmu-mir-486b mmu-mir-5100 mmu-mir-5101 mmu-mir-5103 mmu-mir-5106 mmu-mir-5113 mmu-mir-5114 mmu-mir-5121 mmu-mir-5122 mmu-mir-5123 mmu-mir-5125 mmu-mir-5128 mmu-mir-5130 mmu-mir-5131 mmu-mir-5133 mmu-mir-5134 mmu-mir-546 mmu-mir-5616 mmu-mir-5618 mmu-mir-5619 mmu-mir-5621 mmu-mir-5623 mmu-mir-5624 mmu-mir-5625 mmu-mir-5709
mmu-mir-5710 mmu-mir-598 mmu-mir-6335 mmu-mir-6371 mmu-mir-6392 mmu-mir-6399 mmu-mir-6403 mmu-mir-6407 mmu-mir-652 mmu-mir-6538 mmu-mir-6541 mmu-mir-6769b mmu-mir-681 mmu-mir-687 mmu-mir-6896 mmu-mir-6897 mmu-mir-6898 mmu-mir-6900 mmu-mir-6905 mmu-mir-6907 mmu-mir-6908 mmu-mir-6911 mmu-mir-6912 mmu-mir-6914 mmu-mir-6915
mmu-mir-6916 mmu-mir-692-1 mmu-mir-6920 mmu-mir-6925 mmu-mir-6926 mmu-mir-6927 mmu-mir-6928 mmu-mir-693 mmu-mir-6930 mmu-mir-6933 mmu-mir-6934 mmu-mir-6935 mmu-mir-6937 mmu-mir-6940 mmu-mir-6942 mmu-mir-6943 mmu-mir-6945 mmu-mir-6947 mmu-mir-6948 mmu-mir-6951 mmu-mir-6952 mmu-mir-6953 mmu-mir-6955 mmu-mir-6957 mmu-mir-6958
mmu-mir-6959 mmu-mir-6962 mmu-mir-6964 mmu-mir-6965 mmu-mir-697 mmu-mir-6970 mmu-mir-6971 mmu-mir-6975 mmu-mir-6976 mmu-mir-6977 mmu-mir-6979 mmu-mir-698 mmu-mir-6984 mmu-mir-6986 mmu-mir-6988 mmu-mir-6990 mmu-mir-6991 mmu-mir-6993 mmu-mir-6994 mmu-mir-6997 mmu-mir-6998 mmu-mir-6999 mmu-mir-700 mmu-mir-7002 mmu-mir-7004
mmu-mir-7005 mmu-mir-7006 mmu-mir-7008 mmu-mir-7013 mmu-mir-7015 mmu-mir-7016 mmu-mir-7019 mmu-mir-702 mmu-mir-7020 mmu-mir-7021 mmu-mir-7022 mmu-mir-7023 mmu-mir-7024 mmu-mir-7026 mmu-mir-7027 mmu-mir-7029 mmu-mir-7031 mmu-mir-7032 mmu-mir-7033 mmu-mir-7034 mmu-mir-7036a mmu-mir-7036b mmu-mir-7037 mmu-mir-7038 mmu-mir-7039
mmu-mir-704 mmu-mir-7041 mmu-mir-7042 mmu-mir-7045 mmu-mir-7047 mmu-mir-705 mmu-mir-7053 mmu-mir-7054 mmu-mir-706 mmu-mir-7061 mmu-mir-7063 mmu-mir-7064 mmu-mir-7065 mmu-mir-7068 mmu-mir-7069 mmu-mir-7071 mmu-mir-7073 mmu-mir-7075 mmu-mir-7077 mmu-mir-7078 mmu-mir-7081 mmu-mir-7082 mmu-mir-7087 mmu-mir-709 mmu-mir-7090
mmu-mir-7115 mmu-mir-7117 mmu-mir-719 mmu-mir-721 mmu-mir-7212 mmu-mir-7219 mmu-mir-7224 mmu-mir-7225 mmu-mir-7227 mmu-mir-7231 mmu-mir-7236 mmu-mir-7237 mmu-mir-7238 mmu-mir-7243 mmu-mir-744 mmu-mir-7578 mmu-mir-761 mmu-mir-7647 mmu-mir-7648 mmu-mir-7651 mmu-mir-7652 mmu-mir-7654 mmu-mir-7655 mmu-mir-7659 mmu-mir-7662
mmu-mir-7663 mmu-mir-7665 mmu-mir-7666 mmu-mir-7668 mmu-mir-7669 mmu-mir-7670 mmu-mir-7672 mmu-mir-7675 mmu-mir-7677 mmu-mir-7682 mmu-mir-7a-1 mmu-mir-8092 mmu-mir-8093 mmu-mir-8094 mmu-mir-8095 mmu-mir-8097 mmu-mir-8098 mmu-mir-8101 mmu-mir-8102 mmu-mir-8104 mmu-mir-8106 mmu-mir-8107 mmu-mir-8108 mmu-mir-8112 mmu-mir-8114
mmu-mir-8116 mmu-mir-872 mmu-mir-877 mmu-mir-879 mmu-mir-92a-1 mmu-mir-93 mmu-mir-99b
